reticular nucleus of thalamus, left
Homo sapiens, Harmonizome dataset Allen Brain Atlas Adult Human Brain Tissue Gene Expression Profiles

Set type: tissue
Association: gene-tissue associations by differential expression of gene across tissues
Measurement: gene expression by microarray

High expression (1642):
KLB, GRM3, ANO4, IBSP, DUSP10, RGCC, HHATL, CYB5R2, FAM221A, ADA, ABCA6, SLC11A2, INTS13, ADGRE5, BCAR3, DBNDD2, JAM3, SEMA6A, SLC35A2, SST, RNH1, FXYD4, TESK2, CD9, DIP2B,
LOC440181, SGK1, EEPD1, USP30, PDE6B, GCA, PLPP2, CRYAB, KLHL4, SYNGR2, CERS4, LOC645195, NHLRC3, ANAPC5, FTH1, RAB33A, MKRN3, UAP1L1, BTBD16, PTPRD, TJAP1, TRAPPC10, PAQR4, OMG, IPO13,
PLA2G4C, TALDO1, ADGRE2, DCBLD2, MOSPD2, RFC1, GANC, PLOD3, MAP7, LOC649330, ST3GAL4, PMP22, YPEL2, PACSIN3, NPC1, CDC14B, LOC646890, HBEGF, LOC100270746, PLAAT3, SLC35D2, GOLGA1, BACE1, SEMA4D, INTS7,
KIAA1755, MATN1-AS1, CCDC88A, PPFIBP2, SLC31A2, MAP4K5, ADSS1, RBPJ, TMEM87A, ZDHHC9, SNX30, CDH19, PPP2R3A, C18orf54, DOHH, SLF2, TYMSOS, KLHL32, RHOU, FIRRE, CREB5, DMRT2, SFR1, RBP7, TTLL7,
SH3D19, PSME4, PSEN1, PHLDA1, ENPP4, CD22, UNC5C, MAL, SOX10, DICER1, COLGALT2, TSEN15, TTC27, IP6K3, SEMA3B, CCNB3, DEPDC7, TTN, PHLPP1, DYNC1I2, UFL1, DNAJB2, FUT8, ACSM3, F10,
SELENOS, CTTNBP2, CCDC149, FAM149B1, BEST1, CLDND1, GALNT6, SHC4, PIGT, POMGNT1, SLC35B3, TMEM235, FBXO7, PTGDS, MSH6, TMC7, VRK2, CTSV, GPRC5B, ANKIB1, NINJ2, ABHD17B, PLEKHG4, BMI1, NADSYN1,
PXK, AK2, SLCO3A1, BLID, CTR9, GAMT, SCYL3, TENT2, SLAIN1, ARRDC2, EFHD1, EFS, GLDN, KDM6A, TRIM2, HSD17B3, TMEM98, CNTN2, STXBP3, INHBB, TBC1D15, ERBB3, SLC25A13, FMO4, PRR18,
WNT5A, MYO6, FAXDC2, APLP1, RNASE1, MTMR2, DPYD, TTC32, SH3TC2, CEP97, MAN2A1, LIPA, LITAF, CTNNA1, PLLP, PNPT1, ERBIN, GSTZ1, OPALIN, NEK3, SCAMP2, LARP6, SGMS1, CPOX, PKD1L2,
TMTC2, CERS2, CPM, RTKN, TMEM139, PNOC, PIEZO2, GATAD1, C12orf76, SLC9B1P1, LRP2, RBPJP6, CTSL, CRTC3, ZNF24, MLH3, IL1RAPL1, LIPE, TMEM64, ZNF705A, LOC642441, SNX6, COL4A5, LAMP1, WSB1,
INPP1, CRYL1, LOC100131170, MEGF10, GNAI1, CPD, AHR, CLCA4, ZNF135, POC1B, ASPA, TYMS, PDE8A, TIMMDC1, TXNIP, PKD2, LAMP2, DOCK10, USH1C, TMEM140, LANCL1, CYP27A1, P2RX7, RRP8, AMPD3,
ADIPOR2, SLC35B2, SETD9, TSPAN15, DENND5A, CA2, CA14, TP53TG5, TRIM59, TMEM253, PHACTR3, CNN2, FAM107B, ABCA8, SF3B6, PSG11, FTH1P20, TAX1BP3, TULP4, MITD1, HHIP, SHTN1, FRYL, MVP, CNP,
COMT, CYTH1, EFNA1, IGSF11, ARHGAP21, C21orf91, TMC6, BOLA1, PHLDB1, GPIHBP1, ZNF174, MGME1, TMEM63A, SEPTIN7, ZNF691, NPR3, FRMD5, PRKCQ-AS1, THEMIS2, SEC22C, FAM13C, PAIP2B, FAM184B, TMEM256, FOLH1,
RHNO1, HSPA2, ERLN, ALG5, LINC00320, SH3GL3, MOCS1, ENDOD1, NASP, LACTB2, GXYLT2, POLR2G, LRRC1, NME8, PLA2G6, GPSM2, GNAI3, KCNH8, FA2H, ANKRD13A, KLHDC1, HPN, TRAPPC6A, RDX, RHBDL2,
SNX9, MTFR1, RAB9BP1, NCBP3, LMTK1, DYNC1I2P1, KLRC3, TTYH2, FTHL17, TMEM42, A1BG, ABCA2, UTP20, CDC42SE1, LRRC58, QKI, RNF130, CCP110, LBR, ATP10B, SCD, ST13P4, CDK19, SPTLC2, PARP1,
SILC1, GOLGA7, PDE1C, HIP1, MYO1D, ZBED3, PRRG1, TTC7A, ATG4C, NUDCD2, CENPN, CDC42EP1, GAS1, KEAP1, USP31, PLEKHG3, GPR62, MYRF, SGK3, CKS1B, CPQ, RAPGEF5, TFEB, CLDN15, STX16,
TMEM165, TMTC4, FIS1, CBFB, AGA, OLIG2, SLCO1A2, NRBP2, PCSK6, ZEB2, SLC71A2, MAGT1, CMTM5, DNAJB6, ZSCAN32, EMC2, MYO1E, DSEL, CLN8, RHOG, HAUS6, CAPN13, SPAG9, ANXA5, CTNS,
CFAP144P1, CARNS1, FUCA2, PDK4, PLXNB3, ATG3, SLC44A1, ITGA2, C9orf85, CBR1, AGPAT4, H2AC6, C10orf90, LDB3, DPF2, ELOVL1, CLDN11, PSRC1, RNF125, SESTD1, DNM2, PIP4K2A, APOD, ZKSCAN1, ADAMTS1,
EPCIP, LACC1, SGK2, CAPN3, MPDZ, CCNE2, ARHGAP1, MRPL48, SCAMP1-AS1, AAMDC, MOG, SMC4, MIS12, GINS4, SFT2D1, MID1IP1, NKX6-2, ASCC2, CKS1BP6, TBCB, PROX1, PPP1R14A, GAB1, GNPTG, ANP32B,
LOC441454, PLD1, TARS3, ENOPH1, SLC22A15, PTP4A2, COL9A3, ETFB, RNASEH2C, AMER2, CCDC167, ACSL1, CTSL3P, LOC100289058, ICOSLG, PREX1, LMNA, NXPH2, CUTC, UFSP2, GPM6B, SOX2-OT, PACC1, TRAF4, GLIPR2,
MYO9B, SPOCK3, RNF13, GEMIN8, WNK1, SH3PXD2A, ZFYVE16, ZNF146, ACSS2, DYNC1LI2, LPAR1, LZTS2, ASPRV1, SPART, EVI2A, APBB2, MED14, LINC00174, TGDS, MMAB, MYOT, APIP, RAB7B, SAP30, PLIN3,
MAP4K4, CPPED1, LRRCC1, NFE2L3, CERCAM, SERINC5, NKAIN2, USP40, GCLC, TRIP4, BORCS5, EQTN, IFT80, STAG3, POMT2, DMBT1, CHRAC1, TMEM31, SLC39A11, ZHX2, SUN2, KIF6, OIP5, S1PR5, SECISBP2L,
RCBTB1, FCHO1, RFFL, ITCH, NENF, CARF, GUSBP3, PLEKHH1, SCCPDH, SMA4, VAMP3, STMN4, BOLA2, ERMN, SPOPL, CTNNA3, KIAA2013, MBOAT1, ENPP6, TGFB3, FAM124A, SSNA1, NSMCE4A, H2AC19, GREM1,
C1orf198, SLC48A1, MOBP, HARBI1, RAD51B, FBXO32, NT5DC1, TMEM258, TBC1D12, BBX, TMEM260, KRCC1, NDE1, KCNJ2, PLP1, TCEANC2, ARHGEF1, PI16, CCDC17, TMED7, COX14, MTMR10, TMEM59, COL9A2, ANXA4,
FAM225B, TMEM144, BRCA1, RAPGEF3, CHKA, NBR1, HEPACAM, HAVCR2, UBIAD1, PTK2, TDRD7, SLC13A3, EIF1, ANP32BP1, LRRC8D, ZCCHC24, PTPRH, CALCOCO2, PIGM, IFIT2, TRAF1, PIGN, ZSCAN20, ARID5B, REEP3,
PIGA, LAYN, GZF1, LOC389332, JPX, TUT7, CPB1, NCAM1, SEPTIN4, TSGA10, FRMD4B, HPS5, LTN1, CNPY2, PRR5L, TP53TG1, DMRTC2, POGK, BNIP3L, NDRG1, FAR1, PCCB, SRD5A3, MCM7, MYADML2,
SCAMP3, SLC5A11, PCLAF, CEP104, SYPL1, SMIM15, TP53INP2, CMC2, GRHPR, EDIL3, FOLH1B, ZZZ3, PTPDC1, RXYLT1, MINDY1, TIMP2, GALC, MAN2A2, ZNF271P, FAM3A, STYXL1, LINC03122, LSMEM2, AP3B1, CHRNA7,
C1QTNF6, PSMC3IP, GPBP1L1, SERPINB8, ARHGAP23, ACAD11, MVB12B, ACTL6A, CAT, CTTN, SEPSECS, NUDT13, MXI1, RYBP, STAMBP, SLC9B1, IKZF2, MRPS18B, RILPL1, PEX7, MAG, CCDC15, FRK, TMBIM4, MRAP,
GAB2, SMIM7, GJB1, GUSBP11, AASS, THBS2, NEMP2, SLC9A9, NCSTN, PIN4P1, SPECC1, TMEM38B, TMEM273, TBC1D2, SLC35E3, HCFC2, HSD17B4, WASF2, KIF13B, DAPK2, CPEB2, SLC71A1, RASGRP3, CARD9, ODAPH,
LIMCH1, ALG8, IQGAP1, SLC25A21-AS1, TF, TAPT1-AS1, FIGN, CDH1, CCR3, PLAAT2, GUSBP2, CYP7B1, SYVN1, SGCE, QDPR, PTMA, ARHGEF10, PPIF, TCFL5, MAT2A, RPSA, VEZF1, ATG12, CCDC174, MARCHF11,
KIF1C, TRAM1L1, IWS1, PARP4, C1GALT1, WDFY2, AGPAT4-IT1, ATP11A, DDR1, EFCAB14, TMCC3, WASHC5, ACAA1, KCNMB2, E2F6, MITF, INTS14, CHADL, CDK5RAP2, AHCY, RECQL5, KTN1, ALDOB, FTCDNL1, YBEY,
KIF19, FOXO4, ENPP2, AAR2, AMOTL2, ELF1, ADAMTS4, GLTP, CENPQ, OMA1, LHPP, SWI5, ABHD5, ELF4, FEZ1, FNBP1, UVRAG, CDH26, VPS13C, TWF1, AKAP19, TCP11L2, LRIG3, KICS2, HIP1R,
HSD11B1, ZSCAN29, CD82, HOMEZ, LAMA2, SYNJ2, ITGAX, LINC01554, BOK, PIK3C2B, DUSP22, SLC34A1, IARS2, KNOP1, ACTMAP, TRPV5, OC90, TSC22D4, ADO, HMBS, ZNF708, LOC389033, SNHG32, CCDC141, ZNF649,
TCL1B, TASOR, SLC10A2, LOC148413, TMEM209, DOCK5, LOC145783, WDR45B, LOC100131564, TATDN3, FSAF1, MTHFSD, FAM222A, XPNPEP3, BKGD, FAAH, CCNI2, PEX11G, ACER3, CYB561D2, TMBIM1, TMEM229A, JPT2, FAT4, CD300C,
CIAO2A, PYROXD2, C11orf71, UVSSA, RNF167, POPDC1, TRAF6, CNTNAP4, NFE2L2, SAR1B, CHST6, B3GNT9, SELENOP, NDNF, LDLRAD4, RBM42, LOC729915, ZNF619, MOB3B, WDR20, FMNL2, SYNE3, WWP2, LOC728533, DOCK1,
USP32, TCF12, NEO1, DST, SAMD13, ERMP1, MDM4, PDE11A, RNF114, PYCR2, RFTN2, CDK6, ATRAID, GALK2, PRKCQ, CCN5, AGTPBP1, TJP2, MIR17HG, TTC23, SIRT2, KLF3, AHSA2P, VSTM4, DERA,
IGFBP1, DPYSL2, HDAC11, MTUS1, PHGDH, DLG1, NMNAT1, ZNF488, LLGL1, EIF2D, JAKMIP3, SNX29P2, ZCWPW1, IGFL2, CDC42BPA, RNF141, POLR2M, TM7SF2, LGR5, HSBP1, MED11, PLXNB1, TAPT1, HNRNPC, TEX261,
PAAF1, ORMDL2, C1orf56, LOC254028, HTATIP2, SHB, OR1D5, DORIP1, DEPTOR, MFAP3L, CEP44, PDIA4, PAQR6, GTPBP8, ZNF652, SRSF6, LAPTM4B, C5orf15, ZNF705D, COL16A1, TMEM170A, CARD14, TPP1, FMC1, FAM95C,
ARHGAP17, TJP1, CLMN, RASSF8, CDK18, AIF1L, RNF32, SRRM1, CFL2, MICALL1, GPR37, NPC2, KLHL27, SAMD4B, PLPP1, CAVIN4, STT3A, RHBDD1, PLGRKT, LOC441601, CSRP1, NIPAL4, CCDC77, ARHGAP19, SPSB1,
ASCC1, STRADB, VLDLR, MPL, HMSD, WIPF1, ACYP2, C11orf24, DAD1, CNDP1, RIOK3, CNOT8, RPL23AP82, SERTAD4-AS1, RABGEF1, SLC6A8, TRMT13, STX4, CDKN1C, PLPPR1, CCDC159, ANGPTL4, TAF11, TRPM6, NFYB,
ENOSF1, MPST, IST1, EP400P1, GRK5, APOM, DHCR7, FMO5, UGT8, NID2, CFTR, DIMT1, FGFR2, HEBP1, DPP3, CNKSR3, TMEM230, TDP1, INTS9, HSPA1B, TIPARP, NSUN3, MBP, PHF19, SLC12A9,
SCHIP1, SERF2, NCKAP5, HSD17B7P2, PLEKHB1, C5, PACS2, SVIP, SELENOF, ATF3, TRAFD1, BTBD8, LILRB2, SEC11A, OLIG1, MTRR, MYLIP, ALG14, DUS4L, SCARB2, NAV1, AMD1, IVNS1ABP, MYLK, HAPLN2,
EPCIP-AS1, HESX1, CXADR, CDC14C, RRN3P2, GJC2, PDGFA, MAP3K11, C2orf92, TMC8, PAOX, GOLGA8IP, KRT8P41, NKX6-1, KLF15, SLC45A3, FOXA2, DHODH, PDCL, ARMC1, TMEM101, SLC12A2, SPG21, RAP1A, GAL3ST1,
LOC100130256, C1orf122, TFB1M, CICP22, GATM, BBIP1, TTLL4, RAB9A, SNX29, SLC38A12, ABHD12, NXPE3, PKP4, TNFAIP6, RNF5P1, SEPTIN2, SIX3, LOC149351, PTGR2, SMG9, ARL8A, MTF1, PWP2, ARAP2, UACA,
OXNAD1, PPP6C, COQ5, PLAT, SP110, SH3YL1, DTD2, GAD1, ZNF326, ZBTB17, TBC1D22A-AS1, ZNF571, PIGO, LOC283861, ATP5ME, FAM25C, CRB2, RRBP1, HEXA, NAIP, SPRTN, SHROOM4, KLHL24, LPXN, SPATA13,
C19orf18, UBE2E1, HSPA1A, FTL, SHKBP1, CYP2J2, RO60, ERI2, ANKRD40, CCT6B, FBXL7, SNX1, MMS22L, PGAP2, ANLN, ANKRD44, SPCS2, PSMB9, KCTD18, CUEDC1, ABL1, SNX22, SLC24A1, SEPTIN10, MND1,
MMP19, CCDC13, SH3KBP1, TMEM116, HACL2, TWSG1, PLS3, RASSF2, CCDC150, PDE4B, DNAJC1, AADAT, ARPC5, PPP2R1B, KIF16B, TMEM125, DDX43, KAT2B, CILK1, MYH3, ZNF577, BAMBI, FAM120C, TMEM179B, DRAM1,
SNHG5, PSAT1, STARD9, POP5, POU2AF1, AOPEP, ARHGAP22, SNAP23, YIF1A, ELAPOR2, FLJ37035, DICER1-AS1, ABTB3, COL18A1, EIF4E2, ITGAE, CPNE2, TMX2, PEPD, GPC2, SLED1, CLN5, ZFPL1, BRD7, SPPL2A,
GPD1, PXDC1, NPCDR1, FAM228B, HMGB2, HPF1, EPN2, PRDX4, MIF4GD, REST, SORT1, CHST3, IFRD1, SMARCC1, DHFR2, CACNA2D4, NOTCH1, TMED10P1, NCAPH, CPT2, PIGK, CCDC122, CPSF3, NPHP3, FLJ38668,
FAM234A, RNF5, ORAI1, SCRN3, EBLN2, RASA3, CHP2, SERTAD2, MBNL2, RTTN, BIN1, CYBC1, LYAR, GALNS, KCTD3, GM2A, PIR, MMACHC, GNG7, EIF1P3, RPN1, FNTA, POLK, CSE1L, CARHSP1,
PGPEP1, CLIC4, ZNHIT6, DMXL1, S100B, GALNT15, SPACDR, BBS2, EVI2B, ARSA, EFCAB11, ANGEL1, TRAK2, ARL13B, HEATR5A, DHRS9, SALL1, CHMP2B, CKLF, CMC4, IFI16, ALAD, DCAF17, KIAA1328, HEMK2,
SLC25A35, LPGAT1, TIMELESS, CHMP4A, E2F7, GCFC2, CRYBG3, OGFOD3, CEP85, SNORD14E, RNF181, FLJ21408, AZGP1, KIF5B, DOCK9, CNMD, SIGLEC11, TMEM50A, L3MBTL2, WNT4, SYS1, CPA3, SGCB, ENPP1, PSTPIP1,
SH3GLB1, DNER, LAP3, SEPTIN8, RBM19, PHYKPL, SPG11, KLK6, NKAP, EXOSC8, POLR3D, THAP9, PCYT1B, GTF2F2, BAZ1A, SLC35A5, NUMA1, TRIM16L, NOL8, ACP5, FZD5, ADARB2, HNRNPF, ZNF404, FAM225A,
DDO, SLC61A1, SREBF1, RAB5B, NUF2, ADM, LOC646999, SS18, RNF213, MYH7B, SEC23B, ZNF565, MRPL51, OTUD7B, ERAP1, TMED1, SEC61A2, WASHC4, ARCN1, BAZ2B, TMEM168, ZNF189, NUDT1, LIMD1, SMAD2,
ST6GALNAC3, RPS12, BCAS1, SAMD8, FAHD2A, RABEP1, MBNL3, ERICH4, RAMP3, EEIG1, NSRP1, LILRB3, SLC66A3, TMEM45A, FAM53B, SGCD, CXorf38, EIF5B, SFTPC, SNX19, SLC39A6, GOLGA5, SSH2, RTF2, CDK4,
RETSAT, OR8B8, LOC339803, ENTPD5, TST, STK3, SQLE, IFNGR1, KCNQ1OT1, FCHSD2, SNHG11, S100A1, RFXANK, SNORC, DYNLT1, HMGCL, LRIG2, PRKACB, CINP, MYBL1, CNDP2, H2AX, TMEM9B, CDCA8, MARCKSL1,
FAM241A, BARD1, ATG14, CYREN, PEDS1, GALNT8, SMARCAL1, ZNF407-AS1, ZNF572, CHRNA2, MED20, TAFA4, TET2, TM9SF1, STX2, LOC440434, USP38, MPC1, HSPE1, IGF1, MGC16275, PTPN1, NCAPD2, TMEM171, RPLP2,
ALKBH2, MAN2B1, PGBD2, FNIP1, ROGDI, HBP1, SERPINA3, KIF13A, CCDC90B, MTURN, TMEM123, PADI2, ARHGEF37, TMEM79, RCC1L, UEVLD, OR6V1, FAM178B, CETN3, R3HCC1, NUP37, DMRTA2, MDM2, DERL2, ZNF480,
FAM177A1, SNX18, SH3BP4, ADAM28, CYP4F12, TANC1, RER1, PIGV, DPY19L4, PLAAT4, LOC100130691, TMCO1, LILRB4, HK2, QTRT2, ARIH2, MAP4, SIPA1, ABTB2, LRRFIP2, RHOA, MED30, RDH11, OR7E156P, DLL1,
TMEM218, USP16, WHRN, LAMTOR4, OR7E36P, ABHD6, ZNF536, ITGAM, DUSP16, GDE1, NFASC, ATL3, CHRNB1, MYO1H, DPYSL5, ATOH8, OR9Q1, TBC1D8B, DDX18, NKX2-2, SPATA6, INF2, G6PC1, KATNAL2, TRIM41,
XRCC4, TMEM184C, COXFA4L3, AFMID, FLJ16124, IRF2BP2, DNHD1, GTF2IRD1, ECHDC1, ARL6IP5, OSGIN1, RSRP1, FLNC, BIN2, SMIM10, CORO7, FCF1, LRATD2, ZBTB3, TAF12, GRAP, GINM1, C11orf65, TRIM56, CLEC9A,
ZDHHC20, NXT2, SP8, SBDSP1, ANG, TNS2, ADAM10, DIS3L2, EIF2AK3, CCL19, EIF2B2, SSR4, HINT3, ZNF397, CATSPERT, HRCT1, UBE2G1, HTRA1, LOC646670, GUCD1, PICALM, NFKBIB, TM2D1, PPP1R36, SASH1,
PALM2AKAP2, DHRS1, CASP9, GIPC1, CDH13, SPAG8, CSTF2T, URM1, NUP133, SUMF1, GTF2IRD2P1, ZNF260, OR7E24, SNRPG, ISG20, GLUL, TLE4, CD55, FOXN2, CHD1L, POM121L9P, PHF10, TLL2, CREG1, TP53I3,
KRTAP10-5, DHRS4-AS1, TKTL1, SNRPF, LSM2, TCIRG1, DESI1, GNL2, OOEP, AGTRAP, RUFY2, UBA6, LOC401357, PPIB, LOC728819, MTM1, DHRS4, RTP4, SLC38A2, PAF1, CDC73, METTL8, C2CD2, PPP2R2A, C1GALT1C1,
BST1, NELFE, SDS, TP53INP1, DSCAML1, MYO18A, NDUFAF3, TRPV3, FLJ45079, PTPN13, PRELID3B, CC2D1B, NLGN3, PSMC2, NEAT1, LOC100272217, CLIP4, CUTA, SEC13, STPG2, FGF14-AS2, LOC729088, MS4A15, TRAF3IP3, ITGAV,
KLC1, CLK1, MRPL53, CCR7, KLRC4, RAI14, GNLY, TICAM2, ROBO3, KDR, BATF, THAP8, REEP4, STKLD1, HADHA, ALYREF, UBE4A, FBN1, FKRP, GLIPR1L2, APH1B, DBI, LRRC70, DNAJC3, ITGB7,
PBLD, NOX4, TLCD5, DAAM2, RHOB, TSBP1, PLAU, SETD7, MLKL, POLR2I, PABIR2, FOXO1, KATNIP, NSMCE1, ABHD15, ARAP1, SOWAHC
